ALG12 (Homo sapiens): relations recorded in MSigDB transcription factor motif sets

ALG12 has its expression controlled by NKX2-1; SP1; YY1.